Organism: Homo sapiens
Source: GenCC gene-disease validity submissions

Genes (1):
- SKIC3 (SKI3 subunit of superkiller complex): definitive (autosomal recessive, Ambry Genetics); definitive (autosomal recessive, ClinGen) PMID:20176027 PMID:21120949; strong (autosomal recessive, Labcorp Genetics (formerly Invitae)) PMID:20176027 PMID:21120949; definitive (autosomal recessive, G2P) PMID:20176027 PMID:21120949; 1 more

Disease: trichohepatoenteric syndrome 1
Identifier: MONDO:0024541
